Organism: Homo sapiens
Source: Harmonizome dataset DisGeNET Gene-Phenotype Associations
Set type: phenotype
Association: gene-phenotype associations curated from genetic association studies
Measurement: genetic association by data aggregation from genome-wide association and other genetic association studies

Genes (70):
- ABCD1 (ATP binding cassette subfamily D member 1)
- ACADS (acyl-CoA dehydrogenase short chain)
- ACE (angiotensin I converting enzyme)
- AFG3L2 (AFG3 like matrix AAA peptidase subunit 2)
- APOE (apolipoprotein E)
- ARSA (arylsulfatase A)
- ASXL3 (ASXL transcriptional regulator 3)
- BPTF (bromodomain PHD finger transcription factor)
- C9orf72 (C9orf72-SMCR8 complex subunit)
- CHMP2B (charged multivesicular body protein 2B)
- CLASP1 (cytoplasmic linker associated protein 1)
- CREBBP (CREB binding lysine acetyltransferase)
- CRPPA (CDP-L-ribitol pyrophosphorylase A)
- CSF1R (colony stimulating factor 1 receptor)
- CTNS (cystinosin, lysosomal cystine transporter)
- CYP7B1 (cytochrome P450 family 7 subfamily B member 1)
- DHX30 (DExH-box helicase 30)
- DNMT1 (DNA methyltransferase 1)
- DPYS (dihydropyrimidinase)
- EIF2B5 (eukaryotic translation initiation factor 2B subunit epsilon)
- ENTPD1 (ectonucleoside triphosphate diphosphohydrolase 1)
- FKRP (fukutin related protein)
- FKTN (fukutin)
- GATAD2B (GATA zinc finger domain containing 2B)
- GBE1 (1,4-alpha-glucan branching enzyme 1)
- GJA1 (gap junction protein alpha 1)
- GJB1 (gap junction protein beta 1)
- GRN (granulin precursor)
- HMGCL (3-hydroxy-3-methylglutaryl-CoA lyase)
- HTT (huntingtin)
- IFIH1 (interferon induced with helicase C domain 1)
- KARS1 (lysyl-tRNA synthetase 1)
- KCNQ1 (potassium voltage-gated channel subfamily Q member 1)
- KIF1C (kinesin family member 1C)
- LAMB1 (laminin subunit beta 1)
- LIPT1 (lipoyltransferase 1)
- MAGEL2 (MAGE family member L2)
- MAPT (microtubule associated protein tau)
- MEFV (MEFV innate immunity regulator, pyrin)
- MMP3 (matrix metallopeptidase 3)
- MMP9 (matrix metallopeptidase 9)
- MTFMT (mitochondrial methionyl-tRNA formyltransferase)
- MTHFR (methylenetetrahydrofolate reductase)
- MTM1 (myotubularin 1)
- NAXD (NAD(P)HX dehydratase)
- NOS3 (nitric oxide synthase 3)
- PAFAH1B1 (platelet activating factor acetylhydrolase 1b regulatory subunit 1)
- PDHA1 (pyruvate dehydrogenase E1 subunit alpha 1)
- PEX6 (peroxisomal biogenesis factor 6)
- POLG (DNA polymerase gamma, catalytic subunit)
- POMT1 (protein O-mannosyltransferase 1)
- PSEN1 (presenilin 1)
- RNF168 (ring finger protein 168)
- RPS6KC1 (ribosomal protein S6 kinase C1)
- RRM2B (ribonucleotide reductase regulatory TP53 inducible subunit M2B)
- SLC13A5 (solute carrier family 13 member 5)
- SPG11 (SPG11 vesicle trafficking associated, spatacsin)
- SPG7 (SPG7 matrix AAA peptidase subunit, paraplegin)
- SQSTM1 (sequestosome 1)
- ST3GAL5 (ST3 beta-galactoside alpha-2,3-sialyltransferase 5)
- SZT2 (SZT2 subunit of KICSTOR complex)
- TK2 (thymidine kinase 2)
- TMEM106B (transmembrane protein 106B)
- TMEM165 (transmembrane protein 165)
- TREM2 (triggering receptor expressed on myeloid cells 2)
- TUBB6 (tubulin beta 6 class V)
- TYMP (thymidine phosphorylase)
- UBA5 (ubiquitin like modifier activating enzyme 5)
- VCP (valosin containing protein)
- YY1 (YY1 transcription factor)

Set: Leukoaraiosis
Link: https://www.disgenet.org/browser/0/1/0/C0948163
